# positive regulation of apoptotic cell clearance

Organism: Gallus gallus
Source: Gene Ontology annotations
Aspect: biological process
Evidence codes: IEA electronic annotation

Any process that activates or increases the frequency, rate or extent of apoptotic cell clearance.

Genes annotated directly (1):
- A0A8V0X8L8: involved in, IEA

Identifier: GO:2000427
Synonyms: positive regulation of apoptotic cell removal; positive regulation of efferocytosis; positive regulation of programmed cell clearance
Parent terms: is a positive regulation of phagocytosis; is a regulation of apoptotic cell clearance
Regulates: positively regulates apoptotic cell clearance
